# PID_INSULIN_GLUCOSE_PATHWAY

Organism: Rattus norvegicus
Source: MSigDB C2, Enrichment Map gene sets
Note: members projected from human orthologs

Genes (24):
- Gys1 (glycogen synthase 1)
- Ywhae (tyrosine 3-monooxygenase/tryptophan 5-monooxygenase activation protein, epsilon)
- Rhoq (ras homolog family member Q)
- Sfn (stratifin)
- Trip10 (thyroid hormone receptor interactor 10)
- Akt1 (AKT serine/threonine kinase 1)
- Ywhab (tyrosine 3-monooxygenase/tryptophan 5-monooxygenase activation protein, beta)
- Ppp1cc (protein phosphatase 1 catalytic subunit gamma)
- Vamp2 (vesicle-associated membrane protein 2)
- Ywhah (tyrosine 3-monooxygenase/tryptophan 5-monooxygenase activation protein, eta)
- Akt2 (AKT serine/threonine kinase 2)
- Ywhaz (tyrosine 3-monooxygenase/tryptophan 5-monooxygenase activation protein, zeta)
- Prkci (protein kinase C, iota)
- Ywhag (tyrosine 3-monooxygenase/tryptophan 5-monooxygenase activation protein, gamma)
- Slc2a4 (solute carrier family 2 member 4)
- Insr (insulin receptor)
- Asip (agouti signaling protein)
- Lnpep (leucyl and cystinyl aminopeptidase)
- Ins2 (insulin 2)
- Stxbp4 (syntaxin binding protein 4)
- Gsk3b (glycogen synthase kinase 3 beta)
- Prkcz (protein kinase C, zeta)
- Ppp1r3a (protein phosphatase 1, regulatory subunit 3A)
- Stx4 (syntaxin 4)
